PMC8582123-13073 2021 996 MOESM4 ESM.xlsx-FOXD1-HIT FOXD1
Homo sapiens, Enrichr library Rummagene transcription factors

Study: PMC8582123
Set type: gene sets mined from supplementary tables of open-access papers
Resource: https://rummagene.com/

Genes (16):
PPP1R1B, NXPH4, FAP, P4HA1, CKM, PGM1, CKB, RARRES2, BNIP3L, CABP7, SLC11A2, SLC39A5, TCN2, MS4A8, PLBD1, COXFA4L2
